Organism: Homo sapiens
Source: Harmonizome
Sets of proteins targeted by drugs by data aggregation

## N-METHYLHISTAMINE DIHYDROCHLORIDE
Genes: KDM4A

## BMS-986463
Genes: WEE1

## 2-ARACHIDONYL GLYCERYL ETHER
Genes: CNR1, GPR55

## COUMARIN-3-CARBOXYLIC ACID
Genes: TSHR

## ONO-2920632
Genes: KCNK2, KCNK10

## VACCINIA VACCINE
Genes: CALR

## H3B-6545
Genes: ESR1

## NOX-6-18
Genes: GPR132

## MULTI-LEU (ML)-PEPTIDE
Genes: PCSK6

## LOBELINE
Genes: METTL3, SLC18A2, CHRNA4

## [PP1-17,ALA31,AIB32]NPY (HUMAN)
Genes: NPY5R

## MB07811
Genes: THRB

## TRENONACOG ALFA
Genes: F9

## GNE-131
Genes: SCN2A, SCN8A, SCN1A, SCN9A, SCN5A

## ANTI-CD40/ANTI-MESOTHELIN BISPECIFIC ANTIBODY ABBV-428
Genes: CD40LG

## AESCULIOSIDE IIA
Genes: TOP1

## PI3K ALPHA/BETA INHIBITOR BAY1082439
Genes: PIK3CA

## GSK COMPOUND 34
Genes: CCR2

## BENZALKONIUM CHLORIDE
Genes: MAPK1, TP53

## 5-OXO-15-HETE
Genes: OXER1

## UFP-102
Genes: OPRL1

## STEM CELL FACTOR
Genes: MATK, KIT

## TRIMETHAPHAN
Genes: CHRNA10, CHRNA4

## ISIS 2503
Genes: HRAS

## MIGLUSTAT
Genes: GANAB, UGCG

## MEK INHIBITOR I
Genes: MAP2K3, MAP2K4, MAP2K1

## [125I]DOI
Genes: HTR2B, HTR2C

## FMET-ILE-VAL-THR-LEU-PHE
Genes: FPR1, FPR2

## [18F]TM30089
Genes: PTGDR2

## AMG-548
Genes: MAPK14


Collection: DGIdb Drug Targets 2026
